Organism: Homo sapiens
Source: miEAA, miRTarBase mature

microRNAs (13):
- hsa-miR-1260a
- hsa-miR-1260b
- hsa-miR-146a-5p
- hsa-miR-188-3p
- hsa-miR-21-5p
- hsa-miR-3156-3p
- hsa-miR-340-5p
- hsa-miR-3938
- hsa-miR-4301
- hsa-miR-5003-3p
- hsa-miR-6731-3p
- hsa-miR-6777-3p
- hsa-miR-7844-5p

microRNA set: OSBPL1A
